GO term: NAD+ nucleosidase activity
Species: Arabidopsis thaliana
Database: Gene Ontology annotations
Description: Catalysis of the reaction: NAD+ + H2O = ADP-D-ribose + nicotinamide + H+.
Identifier: GO:0003953
Synonyms: beta-NAD(+) glycohydrolase activity; diphosphopyridine nucleosidase activity; DPNase activity; NAD glycohydrolase activity; NAD nucleosidase activity; NAD(+) glycohydrolase activity
Parent terms: is a hydrolase activity, hydrolyzing N-glycosyl compounds
Aspect: molecular function
Evidence codes: IDA direct assay

Genes annotated directly (1):
- AT1G47370 (Toll-Interleukin-Resistance (TIR) domain family protein): enables, IDA PMID:31439793
